Organism: Homo sapiens
Source: DisGeNET, all sources
Class: Finding

Score 0.3 or more (1):
- LPAR1 (lysophosphatidic acid receptor 1)

Score 0.1 to 0.3 (39):
ADCY3, ANK1, ARSL, DCC, DUSP6, FGF8, FGFR1, GNRH1, ANOS1, OTX2, PEX7, PHYH, POLR2F, SCN9A, SOX2, SOX3, SOX10, TACR3, HESX1, FGF17, HS6ST1, SEMA3E, ARNT2, MFN2, SEMA3A,
SMCHD1, ATP13A2, FLRT3, NSMF, DNAI1, IL17RD, CHD7, WDR11, PROK2, SPRY4, KISS1R, PROKR2, CCDC141, FEZF1

Disease: Anosmia
UMLS: C0003126
